Horsepox virus HSPV196 (ankyrin-like protein; Provisional)
Homo sapiens, Enrichr library Virus-Host PPI P-HIPSTer 2020

Set type: human proteins that interact, or are predicted to interact, with a virus or viral protein
Resource: http://phipster.org/

Genes (313):
A8MQB9 A8MYG8 ABTB1 ABTB2 ABTB3 ACAP1 ACAP2 ACAP3 ACBD6 AGAP1 AGAP11 AGAP2 AGAP3 AGAP4 AGAP5 AGAP7P ANK1 ANK2 ANK3 ANKAR ANKDD1A ANKDD1B ANKEF1 ANKFY1 ANKHD1
ANKIB1 ANKK1 ANKLE1 ANKLE2 ANKMY1 ANKMY2 ANKRA2 ANKRD1 ANKRD10 ANKRD11 ANKRD12 ANKRD13A ANKRD13B ANKRD13C ANKRD16 ANKRD17 ANKRD18A ANKRD18B ANKRD19P ANKRD2 ANKRD20A1 ANKRD20A2P ANKRD20A3P ANKRD20A4P ANKRD20A5P
ANKRD20A8P ANKRD22 ANKRD23 ANKRD24 ANKRD26 ANKRD26P1 ANKRD27 ANKRD28 ANKRD29 ANKRD30A ANKRD30B ANKRD30BL ANKRD31 ANKRD33 ANKRD33B ANKRD34A ANKRD34B ANKRD34C ANKRD35 ANKRD36 ANKRD36B ANKRD36C ANKRD37 ANKRD39 ANKRD40
ANKRD42 ANKRD44 ANKRD45 ANKRD46 ANKRD49 ANKRD50 ANKRD52 ANKRD53 ANKRD54 ANKRD55 ANKRD6 ANKRD60 ANKRD61 ANKRD62 ANKRD63 ANKRD65 ANKRD66 ANKRD7 ANKRD9 ANKS1A ANKS1B ANKS3 ANKS4B ANKS6 ANKZF1
ASAP1 ASAP2 ASAP3 ASB1 ASB10 ASB11 ASB12 ASB13 ASB14 ASB15 ASB16 ASB18 ASB2 ASB3 ASB4 ASB5 ASB6 ASB7 ASB8 ASB9 ASPG ASZ1 BANK1 BARD1 BCL3
BCOR BCORL1 CAMTA1 CAMTA2 CASKIN1 CASKIN2 CASP10 CASP14 CASP3 CASP4 CASP5 CASP7 CASP8 CASP9 CCDC144BP CCDC144CP CDK10 CDK11A CDK11B CDK6 CDKN2A CDKN2B CDKN2C CDKN2D CLIP3
CLIP4 CLPB CTTNBP2 DAPK1 DGKI DGKZ DZANK1 EHMT1 EHMT2 ELK4 ERBB2 ERBB3 ERBB4 ESPN ESPNL ETS2 FANK1 FEM1A FEM1B FEM1C GABPA GABPB1 GABPB2 GIT1 GIT2
GLS GLS2 GPANK1 GRK1 HACE1 HECTD1 HIPK4 IBTK ILK INVS KANK1 KANK2 KANK3 KANK4 KIDINS220 KRIT1 LIMS2 LRRK1 MAPK1 MAPK15 MAPK7 MAST1 MELK MIB1 MIB2
MINK1 MPHOSPH8 MTPN MYO16 NFKB1 NFKB2 NFKBIA NFKBIB NFKBID NFKBIE NFKBIL1 NFKBIZ NLK NOTCH1 NOTCH2 NOTCH3 NOTCH4 NUDT12 OSBPL1A OSTF1 OTC PAK1 PAK3 PIK3AP1 PLA2G6
PLK1 PLK2 POTEA POTEB POTEB2 POTEC POTED POTEE POTEF POTEG POTEH POTEI POTEJ POTEM PPP1R12A PPP1R12B PPP1R12C PPP1R13B PPP1R13L PPP1R16A PPP1R16B PPP1R27 PRICKLE1 PRICKLE2 PRKCA
PRKCD PRKCI PRKCQ PRKY PSMD10 Q5SRD3 Q5T2P9 RAB23 RAI14 RAP2A RAP2C RBPJ RFXANK RIPK4 RNASEL SHANK1 SHANK3 SLF1 SNCAIP SOWAHB SOWAHD STK24 STK25 TANC1 TANC2
TEX14 TNIK TNKS TNKS2 TNNI3K TONSL TP53BP2 TRANK1 TRPA1 TRPC1 TRPC4 TRPC5 TRPC6 TRPV1 TRPV2 TRPV4 TRPV5 TRPV6 TUBA1A TUBA1B TUBA1C TUBA3C TUBA3E TUBA4A TUBA4B
TUBA8 TUBB1 TUBB2A TUBB2B TUBB4A TUBB4B TUBB6 TUBB8 UACA USH1G WTIP ZDHHC13 ZDHHC17
